Organism: Homo sapiens
Source: miEAA, GO Annotations indirect mature

microRNAs (149):
hsa-miR-130b-5p, hsa-miR-515-5p, hsa-miR-564, hsa-miR-142-5p, hsa-miR-5006-5p, hsa-miR-335-5p, hsa-miR-3163, hsa-miR-5692a, hsa-miR-513b-3p, hsa-miR-106b-5p, hsa-miR-5590-3p, hsa-miR-6749-3p, hsa-miR-6763-3p, hsa-miR-6873-3p, hsa-miR-195-5p, hsa-miR-134-5p, hsa-miR-1236-3p, hsa-miR-532-5p, hsa-miR-26b-3p, hsa-miR-532-3p, hsa-miR-338-5p, hsa-miR-15a-5p, hsa-miR-548x-5p, hsa-miR-20b-5p, hsa-miR-186-5p,
hsa-miR-548at-5p, hsa-miR-205-3p, hsa-miR-3185, hsa-miR-3192-3p, hsa-miR-539-3p, hsa-miR-4668-3p, hsa-miR-519e-5p, hsa-miR-605-5p, hsa-miR-4755-5p, hsa-miR-34a-5p, hsa-miR-3170, hsa-miR-1277-5p, hsa-miR-454-5p, hsa-miR-1182, hsa-miR-548z, hsa-miR-548b-3p, hsa-miR-548e-5p, hsa-miR-4707-5p, hsa-miR-548aw, hsa-miR-6742-5p, hsa-miR-22-5p, hsa-miR-6767-3p, hsa-miR-519d-3p, hsa-miR-190a-3p, hsa-miR-548aj-5p,
hsa-miR-3118, hsa-miR-26b-5p, hsa-miR-3168, hsa-miR-6792-3p, hsa-miR-4436b-5p, hsa-miR-5006-3p, hsa-miR-1260b, hsa-miR-339-5p, hsa-miR-6881-3p, hsa-miR-548bb-3p, hsa-miR-7151-5p, hsa-miR-483-3p, hsa-miR-6895-3p, hsa-miR-4691-5p, hsa-miR-9-3p, hsa-miR-16-5p, hsa-miR-548ac, hsa-miR-4482-3p, hsa-miR-20a-5p, hsa-miR-6756-3p, hsa-miR-183-5p, hsa-let-7b-5p, hsa-miR-548h-3p, hsa-miR-409-3p, hsa-miR-340-5p,
hsa-miR-6817-3p, hsa-miR-4666a-3p, hsa-miR-3127-3p, hsa-miR-1224-3p, hsa-miR-6883-3p, hsa-miR-1266-3p, hsa-miR-548d-3p, hsa-miR-6511b-3p, hsa-miR-24-3p, hsa-miR-15b-5p, hsa-miR-485-3p, hsa-miR-5011-5p, hsa-miR-33a-3p, hsa-miR-4714-3p, hsa-miR-451b, hsa-miR-1468-3p, hsa-miR-548as-3p, hsa-miR-1260a, hsa-miR-656-3p, hsa-miR-8063, hsa-miR-6855-5p, hsa-miR-6734-3p, hsa-miR-5190, hsa-miR-2116-5p, hsa-miR-767-3p,
hsa-miR-6777-3p, hsa-miR-4524b-3p, hsa-miR-4704-5p, hsa-miR-30a-5p, hsa-miR-6507-5p, hsa-miR-6838-5p, hsa-miR-1285-5p, hsa-miR-204-5p, hsa-miR-6758-3p, hsa-miR-623, hsa-miR-148a-5p, hsa-miR-17-5p, hsa-miR-3133, hsa-miR-5189-3p, hsa-miR-5002-3p, hsa-miR-6511a-3p, hsa-miR-4762-3p, hsa-miR-670-5p, hsa-miR-651-3p, hsa-miR-4755-3p, hsa-miR-548f-5p, hsa-miR-4677-5p, hsa-miR-877-3p, hsa-miR-369-3p, hsa-miR-548g-5p,
hsa-miR-519d-5p, hsa-miR-7110-3p, hsa-miR-138-2-3p, hsa-miR-376a-3p, hsa-miR-93-5p, hsa-miR-629-3p, hsa-miR-1284, hsa-miR-424-5p, hsa-miR-5587-3p, hsa-miR-4753-3p, hsa-miR-92a-3p, hsa-miR-5580-3p, hsa-miR-561-3p, hsa-miR-587, hsa-miR-4502, hsa-miR-4446-5p, hsa-miR-211-5p, hsa-miR-4276, hsa-miR-124-3p, hsa-miR-6509-3p, hsa-miR-578, hsa-miR-193b-5p, hsa-miR-497-5p, hsa-miR-5583-3p

microRNA set: calcium-dependent protein serine/threonine phosphatase regulator activity (GO:0008597)
